Macrophages, Multiple tissues
Mus musculus, singleCellBase

Papers: The Transcription Factor ZEB2 Is Required to Maintain the Tissue-Specific Identities of Macrophages | Generation of a p16 Reporter Mouse and Its Use to Characterize and Target p16 high Cells In Vivo
Tissue: Multiple tissues

Markers, PMID 30076102 (1):
- Zeb2 (zinc finger E-box binding homeobox 2)

Markers, PMID 32949498 (8):
- Arg1 (arginase, liver)
- Ccl6 (C-C motif chemokine ligand 6)
- Ccl9 (C-C motif chemokine ligand 9)
- Ctss (cathepsin S)
- Cybb (cytochrome b-245, beta polypeptide)
- Lgals3 (lectin, galactose binding, soluble 3)
- Lyz2 (lysozyme 2)
- Mpeg1 (macrophage expressed gene 1)
